Organism: Homo sapiens
Source: ChEA3 tissue library, brain
Content: genes co-expressed with the factor in samples of this tissue

Co-expressed genes (300):
ZNF502, RANP5, ZNF441, RP13-488H8.1, ARID5B, TAGLN2P1, RP11-553D4.2, RP11-111F5.6, CTB-20D2.1, HSPE1P6, SUMO2P16, NUDT4, RP11-697E2.6, ANKRD13C, TTLL13, PKD1L3, INTS6P1, GRSF1, SPA17, HIF1A, DCTN5, MARCHF7, RP11-474D14.2, ZNF23, RBBP6,
RP3-382I10.7, NUTM2G, TTC3P1, TPMTP2, CRHBP, PIGW, THAP12, OFD1P2Y, AC006539.3, FITM2, RP11-95J11.1, MAP4K3, DDHD1, LONP2, UNC5C, RP11-1084A12.1, NGF, AP000654.5, SLF2, RP11-567O18.1, RNF17, FAM13B, ATG5, ZNF57, AL357140.1,
FAM185A, CTC-260E6.9, LSM11, ZCCHC9, RPL9P3, LZTFL1, MRPS21P8, SFR1P1, GOLGB1, ZNF655, DNTTIP2, USP41P, TIGD1, DIMT1, FAM197Y9, ZNF263, PTER, FPGT, CAPZA1, LIMS3, RP11-241J12.3, LSG1, RNF111, RNF41, FCGR2B,
MED13L, NEDD1, FMR1, NEBL, CATSPERT, CNOT8, VCPIP1, STK38L, DOCK1, RALGAPB, RPL34P6, RP11-201O14.1, RPAP2, RP11-429A20.2, TBC1D23, EFL1P1, RAPGEF2, HECTD1, RBPJ, SERINC1, CLTC, DNAJB14, PLOD2, CHUK, CCDC83,
TAOK1, NPPB, FNDC3B, ZFYVE16, NAA25, RNF20, AC024937.6, RP11-77K12.5, SEC31A, TBC1D12, SNX5, TUB, BNC2, RPL23AP58, ANKRD36BP2, ABCE1, FOCAD, UBA5, FER, LRRC7, IL6ST, MACF1, SPRED1, RP11-472F14.4, SLC68A2P,
DST, CD55, ZNF391, INTS6, NEK7, ERVW-1, MAP4K5, RP11-529H22.1, AC012513.4, ASMT, ARAP2, ATOSA, SPDYE2, PTPRC, RGL1, ANK2, TTC21B, RPL35AP23, PRKAB1, TPD52L1, ENC1, HERC1, ADGRB3, TMSB4XP2, NF1,
WDR73, SPDYE6, TRPS1, ZIC2, SECISBP2L, PTHLH, PJA2, UBASH3B, MANEA, MAP2, SUB1, SPDYE21, EXOC1, DZIP3, SEPTIN7, AKT3, GABRA5, SRSF6, NALCN, CAMSAP2, AKAP11, CPQ, NDUFB4P11, GRIA2, WFDC11,
REPS2, RALGAPA1, LRP1B, WAC, ANKRD28, EGF, PFKM, SPTBN1, GRIN2B, ZFP62, TOGARAM1, ATP8A1, ADGRG4, WDFY3, FEM1B, DLG2, RGPD6, BMP2K, MCOLN3, LDHAL6CP, RTN4, GRIA3, UBR3, SLC15A2, MCM9,
RGPD8, APC, CEP350, EEF1B2P3, DOP1A, SORL1, SPAG9, ARF6, PCDH9, PGM3, OPTN, ATP2B1, RP11-153M7.3, NUDT3, PTPN4, CFAP206, CFAP69, ARHGEF12, FBXO30, STXBP5, SACS, GRWD1, SPOPL, WDR48, PDE4DIP,
VPS13C, PSD3, CCSER1, TNIK, TMEM87B, LMO7DN, GSPT1, PICALM, ZBTB34, FRYL, TRAK2, CLASP2, ERCC6, PLCL1, ARHGAP21, TBC1D8, WDR47, VPS13D, EPS15, BRAP, OPN1SW, UNC80, TACC1, SLC35A1, EIF4A2,
GNE, NCOA3, SMARCA2, GLUD1, ITFG1, NBEA, EMC2, CHL1, NCKAP1, ZNF483, HMGB1P21, MYO5A, HIPK3, TMOD2, PPARGC1A, WDR12, OPA1, SLC4A10, DCLK1, ZNF251, RYR2, ARHGAP5, ARHGEF3, PAK3, CPEB2,
BMPR2, DOCK9, CPEB4, KIF5C, RP11-484L7.2, ROBO2, PRKAR1A, FRRS1L, SLC30A7, SYNE1, LMBRD2, SSR1, MCTP1, DGKI, BTBD1, AK3P3, RP11-463M14.1, SLC7A14, AC009133.22, BLTP1, TRIM2, LPGAT1, LSAMP, GUCY1A2, PEX5L

Transcription factor: ZNF189 (zinc finger protein 189)
